# NUP205

Organism: Homo sapiens
Source: miEAA, NPInter precursor

microRNAs (2):
hsa-mir-26a-1, hsa-mir-32
